NANOGNB (NANOG neighbor homeobox)
Homo sapiens, ChEA3 tissue library, breast

Content: genes co-expressed with the factor in samples of this tissue

Co-expressed genes (300):
KRTAP9-6, RINL, FASLG, MTND1P10, SSX3, NBPF17P, YWHAQP5, DUOX2, RP11-383G6.4, DNM1P46, SLC5A7, FAM27D1, YBX1P10, FGD5P1, ZNF382, CRX, RP11-548H18.2, RP11-483G21.3, POLN, SLC25A34, SLC51A, SACK1C, RP11-44D5.1, FLT3LG, OR13I1P,
RP11-34P1.1, YBX1P1, RP11-15G8.1, ZNF99, NOS2P3, AC005281.1, RRN3P1, ATCAY, PNLIPRP1, SVOP, RP11-58E21.1, AC110926.4, RP11-762H8.2, RBMXP1, ZNF529, SNX29P2, TBC1D29P, RP11-159F24.2, SLC9A7P1, IGLON5, USP9YP21, CRIPTO3, SLC36A2, CALN1, PABPC1P11,
ZNF101, MILR1, RP11-552E4.3, DPY19L1P1, HLA-U, PECR, CTD-3105H18.14, SLC16A12, RP11-262D11.2, SSX2B, YBX1P2, MTND4P30, HSFY1, ZNF90P1, CFAP299, RBM48, RP11-718B12.1, HLA-T, TPT1P9, PCDHGA8, MDS2, RBMXP4, MYCBPAP, RP11-693N9.2, FAM216A,
RIMS1, VENTXP4, RP11-270M14.1, LRRC2, RP3-393P12.1, RP11-381O7.3, GEMIN8P2, ZNF44, CHRM5, MAS1, TPT1P3, OR7D2, AC010886.2, RP11-33O4.2, RP1-296G17.3, CASP16P, RP11-848P1.9, ZNF90P3, RP11-209M4.1, GPAA1P2, PPP1R27, PDCD6IPP2, RND2, OTUD6A, SEC14L3,
MTCO1P25, TIAM2, WDR93, ZNF568, NR4A2, FTLP10, FABP2, FAM131A, KCNA7, HLA-K, CTD-2521M24.4, PTGES3L, GABRG3, SLC29A4P2, WASHC2EP, ZNF233, RP11-621K7.1, ZNF442, FLVCR1, UBE2Q2P2, LIPT1, ATP1B3P1, PLEKHA3P1, LRRC19, IL12RB1,
ZMYM6, NMUR1, YWHAEP7, HSP90AA5P, LRRC74BNL, CD180, CYP3A43, PINLYP, IARS2P1, WEE2, LGI1, CTB-159G17.3, ZNF835, ZC3H12D, COQ10A, C1orf146, MYO18A, C12orf56, TEX13A, RP11-644F5.10, EEF1A1P22, HLA-G, ZNF610, RPL32P9, CCR8,
KCNJ10, EEF1A1P3, ZNF724, RP11-722G7.1, VSTM4, OR4F6, AC016712.1, EEF1A1P1, FAM163A, TYW5, RP11-346I3.2, MYL10, OR4C9P, RP11-182N22.7, PPEF1, RP11-262M14.2, NOL9, DHODH, AGGF1P7, CTSE, SERPINB10, SOCS5P4, LPO, RPL23AP66, C2orf92,
SIGLEC8, ARGFXP2, AMER2, ASB18, SIGLEC10, TMEM210, PRR19, PMCHL2, C10orf143, ZNF492, RPL31P49, ANKUB1, CTC-281F24.3, PIWIL3, AC083899.1, SYT5, APBA2, OR2A25, CTB-14A14.2, VWC2, LAMTOR3P2, TMEM130, CCNB3P1, RP11-23E10.4, RP13-130D24.1,
DGKB, RP11-368M16.8, UGT1A7, CTC-340A15.1, OR2A14, THOC5, RP11-548K12.1, TRAV25, DNAJC5B, ZNF208, CATIP, BNIP3P37, ZNF548, ZNF17, RP11-756D7.1, SPTA1, RP11-281O15.5, AC129778.2, AGGF1P8, POU4F2, AC105443.2, GOLGA2P11, PPP6R2P1, RP11-176H8.1, NR2E1,
CTD-3088G3.8, AC011233.2, CCR4, RPS27AP14, CHST9, METTL24, S1PR4, ZSCAN5C, RP1-15D7.1, TCF23, RP11-655B23.1, NLRP12, HAP1, CXorf38, PTMAP8, RP11-79J24.1, RNASE11, MAP3K15, CFAP97D1, PYHIN1, RP11-323A7.1, DHFR2, LRRIQ1, MTND2P3, RP11-1324A7.2,
BICDL1, EEF1A1P38, AC007969.5, LRRC74B, PABPC3, ARL4AP1, NAMPTP2, RP11-444B24.2, AC016991.1, RBMXL1, RPL5P19, MTND4LP2, GFRAL, ZNF7, SYTL3, GPR63, RP11-667K14.8, USP11, ST18, RP11-177B4.1, ART4, SCN3B, NXT1P1, FAUP2, TMEM266,
RPL23AP35, SLC7A9, BNIP3P28, CRTAM, RP11-126O22.6, PMS2P11, SLC24A4, SNX18P2, ARSF, SCLY, VSIG1, ACTBP12, TACR3, CTD-3214H19.12, CFAP221, TAS2R39, TRAV8-3, MKRN3, RP11-464D20.2, SUCLG2P2, SSX7, RP11-266I3.1, SPATA6, AL354828.1, C20orf144
